# Etomidate

Organism: Homo sapiens
Source: Harmonizome dataset DrugBank Drug Targets
Set type: drug
Association: protein-drug associations by manual literature curation
Measurement: association by literature curation

The ethyl ester of 1-[(1R)-1-phenylethyl]-1H-imidazole-5-carboxylic acid. It is an intravenous general anaesthetic with no analgesic activity. (Chemical Entities of Biological Interest Ontology, CHEBI_4910)

Genes (21):
GABRG3, CYP19A1, SLC2A1, CYP11B2, GABRE, GABRA4, GABRP, GABRB1, GABRA3, GABRA2, GABRB3, GABRA5, GABRG1, GABRQ, ADRA2B, GABRB2, GABRD, GABRA6, CYP11B1, GABRA1, GABRG2

Link: http://www.drugbank.ca/drugs/DB00292
